Organism: Homo sapiens
Source: Probes & Drugs

Targets (6):
- HPGD (15-hydroxyprostaglandin dehydrogenase): biochemical pActivity 4.5
- LMNA (lamin A/C): biochemical pActivity 5.7
- MAPT (microtubule associated protein tau): biochemical pActivity 5.05
- NPC1 (NPC intracellular cholesterol transporter 1): biochemical pActivity 5.4
- RAB9A (RAB9A, member RAS oncogene family): biochemical pActivity 5.45
- SMN1 (survival of motor neuron 1, telomeric): biochemical pActivity 5.0

Compound: WAY-332711
